Organism: Rattus norvegicus
Source: Gene Ontology annotations
Aspect: biological process
Evidence codes: IEA electronic annotation; ISO sequence orthology

Genes annotated directly (2):
- Gja5 (gap junction protein, alpha 5): involved in, IEA; ISO
- Tbx20 (T-box transcription factor 20): involved in, IEA; ISO

GO term: pulmonary valve formation
The developmental process pertaining to the initial formation of the pulmonary valve from unspecified parts. This process begins with the specific processes that contribute to the appearance of the discrete structure and ends when the structural rudiment is recognizable.
Identifier: GO:0003193
Parent terms: is a heart valve formation; part of pulmonary valve morphogenesis
